Organism: Arabidopsis thaliana
Source: Gene Ontology annotations
Aspect: molecular function
Evidence codes: IDA direct assay

Genes annotated directly (1):
- IAMT1 (IAA carboxylmethyltransferase 1): enables, IDA PMID:12897246

GO term: indole acetic acid carboxyl methyltransferase activity
Catalysis of the reaction: indole acetic acid + S-adenosyl-methionine = methyl indole acetic acid ester + S-adenosyl-homocysteine.
Identifier: GO:0051749
Synonyms: IAA carboxyl methyltransferase activity
Parent terms: is a methyltransferase activity
